Ara macao: curated Gene Ontology annotations
Source: UniProt-GOA
Evidence codes: ISS sequence or structural similarity

CD4-positive, alpha-beta T cell activation (biological process, GO:0035710)
- IL-18 (Interleukin-18): involved in, ISS

positive regulation of lymphocyte proliferation (biological process, GO:0050671)
- IL-18: involved in, ISS

positive regulation of type II interferon production (biological process, GO:0032729)
- IL-18: involved in, ISS
